Organism: Homo sapiens
Source: ChEA3 tissue library, ovary
Content: genes co-expressed with the factor in samples of this tissue

Co-expressed genes (300):
AURKAIP1, RP11-81M19.3, NT5C, RP11-438P9.1, CPTP, NDUFB10, RUVBL1, MICOS13, MRPS34, FNDC10, MBOAT7, TFPT, RPS2P5, PRSS57, THAP12P1, YDJC, RP11-529A4.12, SYNGR3, RPS16, PSMC4, TIMM50, RPS3, EID2, KRT8, EIF3G,
RP11-483E23.4, FBL, FAM131C, RP11-61N20.3, HES4, EFNA4, ZNF524, RP11-573D15.1, GFER, PDF, RNF208, NICOL1, DLL3, MAD2L2, RPS17P1, RAB1B, TUSC2, RBM42, MRPS12, CDKN2A, SLC9A5, AC104532.2, TSEN34, LOC440461, SCAND1,
PRX, FOXD3, CCNP, MRPL4, RP11-715J22.1, MIF, RPS3AP5, CYBA, PPP1R35, WBP2, SELENOV, EXOSC4, RP11-324J13.1, RPS2, R3HDM4, RPS9, CKB, RP11-529A4.7, EIF4EBP1, NAP1L1P1, NCS1, CTD-2021A8.3, ANTKMT, EIF3FP3, FABP5P1,
PAXX, TBATA, LMO1, TK1, NOC2L, SAP30, SF3A2, RPS2P7, KRT19P1, NOL3, PUSL1, KRT18P28, CCDC85B, PPDPF, PAK4, RP11-10G12.1, YIF1B, PGP, CRIP2, RP1-273G13.1, MLF2, MACROD1, RPL12P33, KRT18, LKAAEAR1,
SAMD4B, LDHBP2, HMGA1P5, GPX4, ADM5, G6PC3, WDR54, RP11-641D5.1, THRSP, RPL5P22, PRR7, CTD-2021A8.2, FDX2, ATAD3A, KCTD21, AC004556.1, SERTAD1, RP11-83M16.3, MRGBP, NPDC1, NUDC, TMUB1, PDCD2L, SMIM1, PLD3,
LRRC26, MAP3K10, RPS27P14, BAD, PARK7, TMEM115, RPS7P14, CHCHD10, RPSAP45, EXOSC3P1, SNRPGP2, BRF2, C1orf122, ADRM1, ZNF787, ATP5F1D, CTD-2545G14.7, TAF10, C11orf98, RHOBTB2, POP4, STUB1, ALG8, LRFN4, UBE2SP2,
RPL8, GINS4, SLC25A10, RPS16P8, CDK11B, MYG1, RPS4XP1, RP11-80H5.5, TENT5B, RP11-507E23.1, ARMH3, RP11-350O14.18, RPL24P2, C19orf73, RP11-364L4.1, CTU1, CTD-2576F9.1, RP4-641G12.4, IMPDH2, AC007969.5, RPL17P20, KRT8P22, MED29, SPEM1, RPS19BP1,
HMGN1P35, DNLZ, MISP, DDX50P2, LAGE3, AC104534.3, RP11-169K16.8, CNFN, SLC52A2, MRPL12, MZT2B, CCNE1, SAC3D1, RER1, INAFM1, PHLDA2, EGFL7, CFD, RPS2P55, EIF4A1P2, RPS24P8, CYCSP39, RP11-118H4.1, B3GAT3, KRT18P10,
C8orf82, RUVBL2, SLC25A1, ARHGDIA, AC234582.2, SPATC1L, RP11-778D9.4, RP11-566K11.2, TMEM203, KRT18P50, CITED4, H1-10, ZNHIT2, RAE1, RPS4XP2, RP11-1O7.1, PNMA5, SIRT6, RPL22P19, PPP1R14A, AGTRAP, CTD-2073O6.1, HNRNPA1P44, KPNA1, HCFC1R1,
HSPA9P1, SNAPC2, TUBB4B, PFN1, DBN1, TSR3, TLCD1, NDUFA3, SMIM45, RPL23AP48, KRT8P8, SSNA1, RPSAP39, CHLSN, RP11-630I5.1, LINC00265-2P, PKMYT1, RP5-892F13.2, HSD17B10, IPO4, AC019050.1, PCSK1N, RNF167, CLPSL2, SRM,
SNRPFP1, NAA10, EFHD1, RPL7AP6, RRS1, ARFIP2, NFKBIL1, CLPP, MRPL41, THAP7, ADAT3, RP11-20O24.1, RPS2P48, NKX2-5, TMC4, SGTA, NDUFC2, CTC-470C15.1, CDCA5, PSMC5, RP11-5P18.10, TRIR, HSP90B3P, RP11-104G3.2, GADD45GIP1,
SHARPIN, DPP7, SLX9, HIRIP3, DHRS13, CUEDC2, HCN2, AC091654.7, RP11-242C24.2, TMEM160, SLC38A9, RPL23AP69, PLCD3, UCHL1, RPS10P3, CIAO2B, RPL23AP96, BTF3P9, DOHH, RPS4XP17, AKT1S1, TM7SF2, RPL23AP59, RALY, DNAJC11

Transcription factor: TBPL2 (TATA-box binding protein like 2)
